Organism: Drosophila melanogaster
Source: FlyBase phenotype annotations (phenotypic class, or the anatomical structure affected)

Genes whose perturbation gives this phenotype (1):
- mid (midline): mid<GA174> PMID:16499900

Phenotype: lateral cord neuron
Neuron that develops from a precursor found in the embryonic lateral cord.
Identifier: FBbt:00005675
Parent terms: is a neuron
